Organism: Rattus norvegicus
Source: Rat Genome Database disease ontology annotations
Evidence codes: ISO sequence orthology

Genes annotated directly (1):
- Pex6 (peroxisomal biogenesis factor 6): ISO from OMIM; ISO from ClinVar PMID:10408779

Disease: Heimler syndrome 2
A peroxisomal biogenesis disorder that is characterized by sensorineural hearing loss, generalised enamel hypoplasia of the permanent dentition with normal primary dentition, and nail defects and has material basis in compound heterozygous mutation in the PEX6 gene on chromosome 6p21.
Identifier: DOID:0080624
Synonyms: HMLR2; PBD4C; peroxisomal biogenesis disorder 4C; peroxisome biogenesis disorder 4C
Parent terms: is a autosomal recessive disease; is a peroxisomal biogenesis disorder
